Organism: Homo sapiens
Source: Alliance of Genome Resources disease annotations
Evidence codes: IAGP association of genotype and phenotype; IEA electronic annotation; IEP expression pattern

Associated genes (5):
- PRKN (parkin RBR E3 ubiquitin protein ligase): implicated via orthology, IEA based on park (Dme)
- PINK1 (PTEN induced kinase 1): implicated via orthology, IEA based on Pink1 (Dme), Pink1 (Mmu) | implicated, IAGP
- MFN2 (mitofusin 2): implicated via orthology, IEA based on Marf (Dme)
- MTFP1 (mitochondrial fission process 1): marker, IEP PMID:19492057
- MFN1 (mitofusin 1): implicated via orthology, IEA based on Marf (Dme)

Disease: Parkinson's disease 6
An early-onset Parkinson's disease that has material basis in mutations in the PINK1 gene on chromosome 1p36.12.
Identifier: DOID:0060369
Synonyms: autosomal recessive early-onset Parkinson's disease 6; autosomal recessive early-onset Parkinson disease 6; early-onset Parkinson disease 6; PARK6; Parkinson disease 6; PINK1-related parkinsonism
Parent terms: is a autosomal recessive disease; is a early-onset Parkinson's disease; is a digenic disease
